microRNA set: peptidase activity (GO:0008233)
Species: Mus musculus
Database: miEAA, GO Annotations indirect mature

microRNAs (159):
mmu-miR-3473b, mmu-miR-210-3p, mmu-miR-669f-3p, mmu-miR-466f-3p, mmu-miR-375-3p, mmu-miR-132-3p, mmu-miR-3087-3p, mmu-miR-410-3p, mmu-miR-329-3p, mmu-miR-124-3p, mmu-miR-466f, mmu-miR-539-3p, mmu-miR-3971, mmu-miR-692, mmu-let-7b-5p, mmu-miR-297a-5p, mmu-miR-212-3p, mmu-miR-665-3p, mmu-miR-511-3p, mmu-miR-466n-3p, mmu-miR-503-5p, mmu-miR-466o-3p, mmu-miR-126a-5p, mmu-miR-211-5p, mmu-miR-181a-5p,
mmu-miR-7b-5p, mmu-let-7a-5p, mmu-miR-3092-3p, mmu-miR-195a-5p, mmu-miR-5135, mmu-miR-10b-5p, mmu-miR-133a-3p, mmu-miR-5119, mmu-miR-129-5p, mmu-miR-24-3p, mmu-miR-23a-5p, mmu-miR-136-5p, mmu-miR-466i-5p, mmu-miR-876-5p, mmu-miR-466b-3p, mmu-miR-181b-5p, mmu-miR-1198-5p, mmu-miR-19b-3p, mmu-miR-10a-5p, mmu-miR-425-5p, mmu-miR-669m-5p, mmu-miR-98-5p, mmu-miR-466m-3p, mmu-miR-328-3p, mmu-miR-3083-5p,
mmu-miR-3471, mmu-miR-377-3p, mmu-miR-466q, mmu-miR-15a-5p, mmu-miR-21a-5p, mmu-miR-298-5p, mmu-miR-344e-3p, mmu-miR-466l-5p, mmu-miR-1b-5p, mmu-miR-34b-5p, mmu-miR-3064-5p, mmu-miR-3970, mmu-let-7f-5p, mmu-miR-29a-3p, mmu-miR-3085-3p, mmu-miR-3106-5p, mmu-miR-324-3p, mmu-miR-3082-5p, mmu-miR-297b-3p, mmu-miR-30e-5p, mmu-miR-874-3p, mmu-miR-669m-3p, mmu-miR-466d-3p, mmu-let-7e-5p, mmu-miR-669a-3p,
mmu-miR-1192, mmu-miR-339-3p, mmu-miR-135a-5p, mmu-miR-574-5p, mmu-miR-139-5p, mmu-miR-223-3p, mmu-miR-125a-3p, mmu-miR-149-5p, mmu-miR-466c-3p, mmu-miR-1912-3p, mmu-miR-186-5p, mmu-miR-466a-5p, mmu-miR-204-5p, mmu-miR-3470b, mmu-miR-129-2-3p, mmu-let-7c-5p, mmu-miR-17-5p, mmu-miR-343, mmu-miR-362-3p, mmu-miR-669c-3p, mmu-miR-381-3p, mmu-miR-466e-3p, mmu-miR-434-3p, mmu-miR-760-3p, mmu-miR-382-5p,
mmu-let-7d-5p, mmu-miR-466p-3p, mmu-miR-466m-5p, mmu-miR-3095-5p, mmu-miR-466d-5p, mmu-miR-466e-5p, mmu-miR-3060-3p, mmu-miR-1961, mmu-miR-376c-3p, mmu-miR-292a-5p, mmu-miR-29b-3p, mmu-miR-466f-5p, mmu-miR-1187, mmu-miR-543-3p, mmu-miR-709, mmu-miR-759, mmu-miR-9-5p, mmu-miR-706, mmu-miR-297b-5p, mmu-miR-135b-5p, mmu-let-7i-5p, mmu-miR-467g, mmu-miR-466k, mmu-miR-1195, mmu-miR-666-3p,
mmu-miR-466h-5p, mmu-miR-3065-5p, mmu-miR-325-3p, mmu-miR-339-5p, mmu-miR-466j, mmu-miR-129-1-3p, mmu-miR-504-5p, mmu-miR-5113, mmu-miR-687, mmu-miR-344d-3p, mmu-miR-29c-3p, mmu-miR-672-3p, mmu-miR-3473c, mmu-miR-758-3p, mmu-let-7g-5p, mmu-miR-5125, mmu-miR-1894-5p, mmu-miR-297c-5p, mmu-miR-363-5p, mmu-miR-3089-5p, mmu-miR-669o-3p, mmu-miR-335-3p, mmu-miR-669a-3-3p, mmu-miR-320-3p, mmu-miR-466i-3p,
mmu-miR-541-5p, mmu-miR-466a-3p, mmu-miR-466p-5p, mmu-miR-1896, mmu-miR-370-3p, mmu-miR-466n-5p, mmu-miR-495-3p, mmu-miR-467f, mmu-miR-290a-5p
